Organism: Caenorhabditis elegans
Source: Alliance of Genome Resources disease annotations
Evidence codes: IEA electronic annotation

Associated genes (1):
- grk-1 (G protein-coupled receptor kinase 1): implicated via orthology, IEA based on GRK1 (Hsa), Grk1 (Mmu)

Disease: Oguchi disease-2
A congenital stationary night blindness characterized by congenital static night blindness, a golden or gray-white discoloration of the fundus that disappears in the dark-adapted state and typically normal function of all other visual functions that has material basis in homozygous mutation in the GRK1 gene on chromosome 13q34.
Identifier: DOID:0110713
Synonyms: congenital stationary night blindness Oguchi type 2; CSNBO2; GRK1-RELATED DISORDERS
Parent terms: is a congenital stationary night blindness; is a autosomal recessive disease
